Organism: Danio rerio
Source: ZFIN single-gene phenotypes, by affected structure or process
Aspect: biological process

Genes whose perturbation gives this phenotype (1):
- ctns (cystinosin, lysosomal cystine transporter): (increased magnitude) ctns<sa14661/sa14661> ZDB-PUB-200607-3

Phenotype: positive regulation of endopeptidase activity
Any process that increases the frequency, rate or extent of endopeptidase activity, the endohydrolysis of peptide bonds within proteins.
Identifier: GO:0010950
Parent terms: is a positive regulation of peptidase activity; is a regulation of endopeptidase activity
